Organism: Sus scrofa
Source: Gene Ontology annotations
Aspect: biological process
Evidence codes: IEA electronic annotation

Genes annotated directly (1):
- SLC38A5 (solute carrier family 38 member 5): involved in, IEA

GO term: asparagine transmembrane transport
The directed movement of asparagine across a membrane.
Identifier: GO:1903713
Parent terms: is a amino acid transmembrane transport; is a nitrogen compound transport; is a carboxylic acid transmembrane transport
